Organism: Homo sapiens
Source: Harmonizome dataset TISSUES Text-mining Tissue Protein Expression Evidence Scores
Set type: tissue
Association: protein-tissue associations from automated text-mining of biomedical literature
Measurement: association by text-mining

Genes (584):
CD4, TRAC, THY1, IL2, LCK, CD48, RAG2, CD5, CD69, CD44, IL7, RAG1, CD7, ZBTB7B, HLA-B, CD8B, SLC6A7, NOTCH1, CD3G, CD247, DNTT, IL7R, CD3D, IL2RA, PTPRC,
NR3C1, AIRE, FOXP3, IL1A, TMPO, CCL25, CD1A, CD34, CD2, LAT, ADA, LCP2, BCL11B, FYN, FOXN1, BCL2L11, IL1B, PNP, TCF12, CD1D, RASGRP1, ITK, VAV1, LMO2, RUNX3,
TCF3, ZBTB16, TP53, FASLG, SATB1, IL4, BCL2L1, TNF, TAL1, CD1B, GATA3, CD58, SRC, LYL1, ANXA5, OAT, PTCRA, ATM, DLL1, CD6, NT5E, CASP3, B2M, PTPRD, PTPN12,
GIMAP5, JAK3, ID3, CBL, RUNX1, PTPN3, LMO1, PTPN11, CD38, TLX1, FCER1G, ITGA6, SMARCC1, EOMES, ITGAL, CCR7, PRSS16, BCL2, LY6E, NT5C, HDAC7, CD19, TGFB1, BAX, LGALS1,
CTLA4, SLA, ITGA4, REL, CD53, LPO, CD1C, DNASE1L3, CXCL12, CNTN5, HLA-E, ICAM1, CCR5, IL1RN, CARD17P, FN1, H2AC20, H2AC19, H2AC18, PSMB11, MYB, TFRC, IL3, CD8A, GFI1,
THEMIS, PARP1, LY9, CD27, PLCG1, CD276, CD1E, ITGA5, XRCC6, AHR, GRB2, GIMAP4, SYK, CSF2, NOTCH3, MECOM, LTBR, CD99, DHDH, KLF10, JUN, IL6, CD40, B3GAT1, DNAH8,
RORC, CCR9, CASP8, FADD, PRF1, AKT1, CD40LG, LEF1, NFAT5, EGR3, NOTCH4, KLRA1P, RELB, SELL, ALB, HLA-A, ACP3, IRAG2, CCL21, KLF2, NCAM1, EGR2, NFKBIA, SPN, SOCS1,
DLL4, CD28, SLAMF1, EFNB1, ST3GAL1, CD24, KLRB1, MERTK, MYC, CD79A, LIG4, TXK, CD200R1L, PAX5, TNFRSF1A, ZFAT, TNFRSF18, ITGB2, AQR, ERVW-1, EGR1, MED10, SOS2, MMP11, AFF2,
GCH1, SPIB, STK17B, PRL, MGAM, MBP, TCL1A, ETS1, LFNG, NOB1, P2RX7, ALCAM, KITLG, TMEM131L, ADK, PRKDC, CDR1, S1PR1, EGFL8, RBPJ, LGALS3, CRTAM, DLK1, HLA-DPB1, IFNA1,
NFATC1, ITGAM, TLX3, IL2RG, PAXIP1, CLPS, IKZF2, CCL19, TSLP, MBTPS1, LIG1, TMSB4X, CCR8, LY75, CD81, CALM3, CDR2, CALM2, CALM1, CD8B2, LIG3, PRKD1, GNG8, PIGN, CDK2,
INS, RAC1, FOS, H3-7, CHL1, CCL13, H3-3B, H3-3A, PAX2, DPT, RAC3, SLAMF6, CD86, SH2D1A, PHF2, VIP, CD33, APAF1, CD22, PKM, CD3E, CHODL, CD80, ID2, GFI1B,
NPS, ODC1, EPHB2, NOTCH2, SLF1, HNF4A, NKAP, NFKBID, TARP, SLC25A19, CD37, BCR, VIPR1, PLXND1, HIVEP3, MCM8, TSC22D3, LGALS7, DGKA, POLR1D, ITPKB, HOXD9, POMC, PIK3CD, AOC3,
CDKN2A, AIFM1, PTPRCAP, ALPG, RWDD1, APEX2, ALPL, CCL22, SHCBP1, ALPP, TSPO, TCL1B, NOTCH2NLA, TMEM109, CAMLG, PTPN6, NCAPH2, LAT2, IFNG, SP8, HSD17B10, H2AX, RAC2, SNED1, SOS1,
CASP9, CENPV, FLT3, LYZ, DCK, IGF1, MPZL2, PLA2G1B, HOXA9, NUP214, TNFRSF1B, EFNB2, HNRNPCL1, LSP1, RASGRP4, HIVEP2, PCNA, CANX, LTA, HOXA3, PIGT, JAG1, DGUOK, EPHB6, STAT6,
MRPL38, PRRG2, SOD2, OXA1L, GOSR2, IL5, SERPINA4, KRT5, LARS2, GZMB, DPP4, ITGAE, CAT, IRF1, MDM2, HLX, CASP6, GLI2, NR2C2, ZBTB1, CCL4L2, IKZF1, FGF7, TBX21, PTEN,
CCL4L1, ZHX2, SH3KBP1, ICOS, CSN1S1, ELK4, EDA, SIGLEC10, SST, HRAS, MNX1, RAPGEF1, RAB12, ITM2A, CD9, ENDOU, SP3, IL15, MAML1, LAG3, RELA, OXGR1, CCL17, GIN1, DDIT4,
TSPAN1, CD84, TPT1, TMEM102, VIPR2, TGM4, NR4A1, BST1, NEURL1B, ENDOG, PAK2, CABIN1, ALYREF, LGALS9, APOH, CTSW, RP9, PRLR, PKLR, KLF13, CD5L, GYPE, HDAC9, MEF2D, RMI2,
ITPR3, EPHB3, ST3GAL2, GJB6, CYP1A1, CDKN1A, HECA, BPIFB2, FNBP4, GIMAP7, CTCF, PPP2R3C, MRPL3, MAPK14, CXCL9, BCL2L14, CAMK4, IGSF3, JAK2, GIT2, CD244, DNTTIP1, SH2D2A, DUSP5, CCL4,
IL10, PERP, BMI1, MFGE8, ATP5F1E, CCND1, VCAM1, CCR3, LGALS8, FER, JAK1, HLA-DRB1, SLC46A2, GIMAP6, TK1, ITPR1, KRT8, MAP2K4, MLLT11, AR, PREB, TNFSF10, H2BC4, H2BC7, CT45A1,
BCL2A1, HMMR, SMPD2, DROSHA, VIL1, CADM1, TEC, HCST, SIRPA, LRRC8A, A3GALT2, MARS1, GIMAP8, CSK, CREB1, TRAF6, SMO, CD320, NELFCD, CD46, DAP, CXCR4, KRT14, CD47, SLC39A3,
HK1, PBX3, ARL4C, TCF7, ITGA2, UCP1, RASGRP3, PALLD, WAS, NQO2, WNT4, PTPN2, PTPRK, DHX32, SIAH1, P2RX1, PGM3, JAG2, SRF, CRKL, CTSC, TGFB2, CACYBP, GAPVD1, NGF,
TRIAP1, DNAJC14, CYLD, IL17A, RAD21, AKTIP, TTC7A, LMNB1, NUP98, HHEX, PTPRJ, CCND3, EIF4EBP2, ITM2C, BCL11A, TG, PFKM, SMARCE1, NMT1, IGF2, COXFA4, AIG1, CDC42, HYI, HOXC4,
MFRP, SOX13, TOP1, MNT, HOXA10, KLRC1, NIT1, SMPD1, CHD4, BATF, WT1, PBX2, H2BC26, H2BC18, SLC3A2, JDP2, H2BC9, H2BC5, B4GALNT1, STAT5B, H2BC1, DICER1, CR2, JMJD6, CALCA,
PBX1, SEMA3E, LIM2, CHEK1, CIITA, CREM, GZMA, MTOR, TF

Set: pre-t-lymphocyte
